# Regulation of TP53 Expression

Organism: Homo sapiens
Source: miEAA, miRPathDB Reactome mature

microRNAs (8):
- hsa-miR-125a-5p
- hsa-miR-125b-5p
- hsa-miR-222-3p
- hsa-miR-223-3p
- hsa-miR-30b-5p
- hsa-miR-30c-5p
- hsa-miR-30d-5p
- hsa-miR-30e-5p
